# MP_INCREASED_TROPHOBLAST_GIANT_CELL_NUMBER

Organism: Mus musculus
Source: MSigDB 2026.2.Mm, Mammalian Phenotype Ontology

greater than normal number of cells of the extraembryonic cell layer that contributes to the placenta

Members (17):
Bmp5, Dnmt3l, Dpm1, Fgfr2, Gab3, Gt(ROSA)26Sor, Il11ra1, Itgb7, Kdm6a, Ncoa6, Nodal, Plac1, Socs3, Sox2, Syna, Txnrd1, Vps53

Exact source: MP:0009397
